Organism: Homo sapiens
Source: miEAA, GO Annotations indirect mature

microRNAs (609):
hsa-miR-4760-5p, hsa-miR-548aj-3p, hsa-miR-34a-5p, hsa-miR-603, hsa-miR-4723-5p, hsa-miR-4672, hsa-miR-423-3p, hsa-miR-323a-3p, hsa-miR-1197, hsa-miR-202-3p, hsa-miR-3681-3p, hsa-miR-8061, hsa-miR-655-5p, hsa-miR-5583-5p, hsa-miR-4436a, hsa-miR-23a-3p, hsa-miR-187-5p, hsa-miR-4643, hsa-miR-5088-5p, hsa-miR-374c-5p, hsa-miR-550b-3p, hsa-miR-6750-5p, hsa-miR-6811-5p, hsa-miR-4641, hsa-miR-27b-3p,
hsa-miR-519e-5p, hsa-miR-3179, hsa-miR-200b-5p, hsa-miR-1303, hsa-miR-8075, hsa-let-7i-5p, hsa-miR-423-5p, hsa-let-7f-5p, hsa-miR-6837-5p, hsa-miR-548j-3p, hsa-miR-30b-5p, hsa-miR-4665-5p, hsa-miR-6133, hsa-miR-6875-3p, hsa-miR-573, hsa-miR-103a-3p, hsa-miR-4763-3p, hsa-miR-95-3p, hsa-miR-6770-5p, hsa-miR-127-5p, hsa-miR-6843-3p, hsa-miR-6885-3p, hsa-miR-6165, hsa-miR-3680-5p, hsa-miR-887-5p,
hsa-miR-497-5p, hsa-miR-4716-3p, hsa-miR-30d-5p, hsa-miR-6715b-3p, hsa-miR-1-3p, hsa-miR-1251-5p, hsa-miR-6504-3p, hsa-miR-711, hsa-miR-20b-5p, hsa-miR-4780, hsa-miR-34b-3p, hsa-miR-3662, hsa-let-7a-5p, hsa-miR-6799-5p, hsa-miR-6751-3p, hsa-miR-6785-5p, hsa-miR-3187-3p, hsa-miR-541-3p, hsa-miR-4533, hsa-miR-93-3p, hsa-miR-519b-3p, hsa-miR-30c-2-3p, hsa-miR-8064, hsa-miR-588, hsa-miR-6884-5p,
hsa-miR-4455, hsa-miR-4476, hsa-miR-101-3p, hsa-miR-627-3p, hsa-miR-1237-5p, hsa-miR-4510, hsa-miR-5011-5p, hsa-miR-605-3p, hsa-miR-515-5p, hsa-miR-7160-3p, hsa-miR-30e-5p, hsa-miR-4488, hsa-miR-548ac, hsa-miR-15b-3p, hsa-miR-877-3p, hsa-miR-214-5p, hsa-miR-31-3p, hsa-miR-4255, hsa-miR-6876-5p, hsa-miR-6801-5p, hsa-miR-335-3p, hsa-miR-4529-5p, hsa-miR-545-5p, hsa-miR-5189-5p, hsa-miR-4277,
hsa-miR-4693-3p, hsa-miR-4761-3p, hsa-miR-8085, hsa-miR-656-5p, hsa-miR-4753-3p, hsa-miR-6722-3p, hsa-miR-4728-5p, hsa-miR-6784-5p, hsa-miR-106a-3p, hsa-miR-4435, hsa-miR-4688, hsa-miR-378a-3p, hsa-miR-6851-5p, hsa-miR-6817-3p, hsa-miR-6779-5p, hsa-miR-3158-3p, hsa-miR-3616-5p, hsa-miR-4756-5p, hsa-miR-5007-3p, hsa-miR-5695, hsa-miR-128-1-5p, hsa-miR-4768-5p, hsa-miR-1243, hsa-miR-6514-3p, hsa-miR-6511a-5p,
hsa-miR-10a-5p, hsa-miR-92a-3p, hsa-miR-505-3p, hsa-miR-196a-5p, hsa-miR-6890-5p, hsa-miR-7156-3p, hsa-miR-8066, hsa-miR-3154, hsa-miR-6856-5p, hsa-miR-6742-3p, hsa-miR-7-2-3p, hsa-miR-7161-3p, hsa-miR-128-3p, hsa-miR-6731-5p, hsa-miR-6878-5p, hsa-miR-6870-5p, hsa-miR-6846-5p, hsa-miR-544a, hsa-miR-539-3p, hsa-miR-7703, hsa-miR-4722-5p, hsa-miR-4782-5p, hsa-miR-98-5p, hsa-miR-6894-5p, hsa-miR-4695-5p,
hsa-miR-3180-5p, hsa-miR-519a-3p, hsa-miR-513a-5p, hsa-miR-526b-3p, hsa-miR-6780b-3p, hsa-miR-2681-3p, hsa-miR-6847-3p, hsa-miR-6856-3p, hsa-miR-6879-5p, hsa-miR-6736-5p, hsa-miR-106b-5p, hsa-miR-4525, hsa-miR-6826-3p, hsa-miR-203b-5p, hsa-miR-6505-5p, hsa-miR-625-5p, hsa-miR-6828-5p, hsa-miR-641, hsa-miR-608, hsa-miR-7855-5p, hsa-miR-4434, hsa-miR-6822-5p, hsa-miR-1275, hsa-miR-4745-5p, hsa-miR-30b-3p,
hsa-miR-6776-5p, hsa-miR-584-3p, hsa-miR-6794-5p, hsa-miR-335-5p, hsa-miR-382-3p, hsa-miR-409-3p, hsa-miR-6891-5p, hsa-miR-6513-5p, hsa-miR-5683, hsa-miR-519d-5p, hsa-miR-30d-3p, hsa-miR-146a-5p, hsa-miR-4493, hsa-miR-363-5p, hsa-miR-516b-5p, hsa-miR-6873-3p, hsa-miR-1272, hsa-miR-4651, hsa-miR-6769b-5p, hsa-miR-3664-3p, hsa-miR-6760-5p, hsa-miR-1287-3p, hsa-miR-4436b-3p, hsa-miR-1324, hsa-miR-548n,
hsa-miR-6788-5p, hsa-miR-3165, hsa-miR-6887-3p, hsa-miR-33a-3p, hsa-miR-3122, hsa-miR-129-2-3p, hsa-miR-219a-2-3p, hsa-miR-623, hsa-miR-5580-3p, hsa-miR-609, hsa-miR-1229-3p, hsa-miR-6127, hsa-miR-6126, hsa-miR-5703, hsa-miR-106a-5p, hsa-miR-6867-5p, hsa-miR-3150b-3p, hsa-miR-548ap-3p, hsa-miR-942-5p, hsa-miR-4691-3p, hsa-miR-3688-3p, hsa-miR-615-5p, hsa-miR-4674, hsa-miR-15a-5p, hsa-miR-6077,
hsa-miR-4787-5p, hsa-miR-4483, hsa-miR-6511b-5p, hsa-miR-4644, hsa-miR-7113-5p, hsa-miR-1199-5p, hsa-miR-6797-5p, hsa-miR-6840-3p, hsa-miR-6848-3p, hsa-miR-30a-5p, hsa-miR-132-5p, hsa-miR-424-5p, hsa-miR-6721-5p, hsa-miR-4516, hsa-miR-124-3p, hsa-miR-181d-5p, hsa-miR-340-5p, hsa-miR-1262, hsa-miR-4747-5p, hsa-miR-23b-3p, hsa-miR-5009-5p, hsa-miR-5010-5p, hsa-miR-31-5p, hsa-miR-155-5p, hsa-miR-3202,
hsa-miR-4710, hsa-miR-6858-5p, hsa-miR-206, hsa-miR-4705, hsa-miR-5690, hsa-miR-4768-3p, hsa-miR-34c-5p, hsa-miR-5003-3p, hsa-miR-6886-3p, hsa-miR-4784, hsa-miR-6807-5p, hsa-miR-4306, hsa-miR-548t-5p, hsa-miR-6742-5p, hsa-miR-3619-5p, hsa-miR-223-5p, hsa-miR-532-3p, hsa-let-7g-5p, hsa-miR-193a-3p, hsa-miR-548c-3p, hsa-miR-766-5p, hsa-miR-320a-3p, hsa-miR-1288-3p, hsa-miR-139-5p, hsa-miR-4789-3p,
hsa-miR-4515, hsa-miR-362-3p, hsa-miR-92a-2-5p, hsa-miR-219b-5p, hsa-miR-5684, hsa-miR-548d-3p, hsa-miR-663a, hsa-miR-4756-3p, hsa-miR-99a-5p, hsa-miR-1293, hsa-miR-1208, hsa-miR-383-3p, hsa-miR-665, hsa-miR-4433a-3p, hsa-miR-3688-5p, hsa-miR-216a-3p, hsa-miR-525-5p, hsa-miR-6736-3p, hsa-miR-195-5p, hsa-miR-4699-3p, hsa-miR-122-5p, hsa-miR-670-3p, hsa-miR-548t-3p, hsa-miR-296-5p, hsa-miR-7974,
hsa-miR-6759-5p, hsa-let-7c-5p, hsa-miR-32-5p, hsa-miR-6825-5p, hsa-miR-6787-5p, hsa-miR-6798-5p, hsa-miR-3913-5p, hsa-miR-5589-3p, hsa-miR-103a-2-5p, hsa-miR-7111-5p, hsa-miR-4252, hsa-miR-875-3p, hsa-miR-147a, hsa-miR-4797-5p, hsa-miR-497-3p, hsa-miR-576-3p, hsa-miR-136-3p, hsa-miR-4487, hsa-miR-3190-5p, hsa-miR-6848-5p, hsa-miR-125b-2-3p, hsa-miR-1273h-5p, hsa-miR-4500, hsa-miR-574-5p, hsa-miR-4789-5p,
hsa-miR-6881-3p, hsa-miR-511-3p, hsa-miR-3941, hsa-miR-548o-3p, hsa-miR-542-3p, hsa-miR-3156-5p, hsa-miR-30c-5p, hsa-miR-6804-5p, hsa-miR-8068, hsa-miR-153-5p, hsa-miR-4632-5p, hsa-miR-4447, hsa-miR-19b-3p, hsa-miR-370-3p, hsa-miR-1207-5p, hsa-miR-6857-3p, hsa-miR-6880-5p, hsa-miR-5196-5p, hsa-miR-6859-5p, hsa-miR-519d-3p, hsa-miR-3163, hsa-miR-6883-5p, hsa-miR-615-3p, hsa-miR-3665, hsa-miR-5011-3p,
hsa-miR-4779, hsa-miR-551b-5p, hsa-miR-6743-5p, hsa-miR-27a-3p, hsa-miR-129-1-3p, hsa-miR-1286, hsa-miR-100-3p, hsa-miR-5187-3p, hsa-miR-3919, hsa-miR-6134, hsa-miR-6865-5p, hsa-miR-1248, hsa-miR-6871-5p, hsa-miR-4635, hsa-miR-342-3p, hsa-miR-3689a-3p, hsa-let-7d-5p, hsa-miR-485-5p, hsa-miR-1253, hsa-miR-7704, hsa-miR-548h-3p, hsa-miR-1283, hsa-miR-5680, hsa-miR-5000-3p, hsa-miR-6722-5p,
hsa-miR-410-3p, hsa-miR-6501-3p, hsa-miR-139-3p, hsa-miR-222-3p, hsa-miR-548bb-3p, hsa-miR-3911, hsa-miR-7-5p, hsa-miR-6768-5p, hsa-miR-4481, hsa-miR-3185, hsa-miR-128-2-5p, hsa-miR-376a-3p, hsa-miR-1269b, hsa-let-7e-5p, hsa-miR-1908-5p, hsa-miR-6866-3p, hsa-miR-6811-3p, hsa-miR-3613-3p, hsa-miR-5705, hsa-miR-7-1-3p, hsa-miR-4678, hsa-miR-6128, hsa-miR-92b-3p, hsa-miR-6130, hsa-miR-4446-3p,
hsa-miR-1909-3p, hsa-miR-765, hsa-miR-200b-3p, hsa-miR-484, hsa-miR-5192, hsa-miR-130a-5p, hsa-miR-6124, hsa-miR-6815-3p, hsa-miR-1269a, hsa-miR-5189-3p, hsa-miR-6745, hsa-miR-1236-3p, hsa-miR-4666b, hsa-miR-548z, hsa-miR-6510-5p, hsa-miR-5706, hsa-miR-3190-3p, hsa-miR-103b, hsa-miR-200a-5p, hsa-miR-496, hsa-miR-4325, hsa-miR-4472, hsa-miR-7154-3p, hsa-miR-935, hsa-miR-570-3p,
hsa-miR-6795-3p, hsa-miR-548aa, hsa-miR-548m, hsa-miR-7515, hsa-miR-18a-5p, hsa-miR-7153-3p, hsa-miR-4524b-5p, hsa-miR-92a-1-5p, hsa-miR-6129, hsa-miR-539-5p, hsa-miR-4735-5p, hsa-miR-3916, hsa-miR-7843-5p, hsa-miR-655-3p, hsa-miR-653-3p, hsa-miR-1323, hsa-miR-190a-3p, hsa-miR-944, hsa-miR-153-3p, hsa-miR-376c-3p, hsa-miR-4670-3p, hsa-miR-1250-3p, hsa-miR-2467-3p, hsa-miR-3654, hsa-miR-552-5p,
hsa-miR-6833-3p, hsa-miR-450a-1-3p, hsa-miR-6731-3p, hsa-miR-8071, hsa-miR-6089, hsa-miR-30e-3p, hsa-miR-1252-5p, hsa-miR-661, hsa-miR-329-3p, hsa-miR-367-3p, hsa-miR-3129-3p, hsa-miR-501-3p, hsa-miR-3689b-3p, hsa-miR-3617-5p, hsa-miR-1251-3p, hsa-miR-3148, hsa-miR-134-3p, hsa-miR-6781-5p, hsa-miR-654-5p, hsa-miR-4690-5p, hsa-miR-8084, hsa-miR-431-5p, hsa-miR-4697-5p, hsa-miR-26b-5p, hsa-miR-744-5p,
hsa-miR-4494, hsa-miR-548az-5p, hsa-miR-6836-5p, hsa-miR-6727-5p, hsa-miR-1321, hsa-miR-200c-3p, hsa-miR-6132, hsa-miR-6772-5p, hsa-miR-1237-3p, hsa-miR-548ae-3p, hsa-miR-193b-3p, hsa-miR-4529-3p, hsa-miR-7847-3p, hsa-miR-382-5p, hsa-miR-520a-5p, hsa-miR-7106-5p, hsa-miR-519c-3p, hsa-miR-4524a-5p, hsa-miR-140-3p, hsa-miR-376b-3p, hsa-miR-224-5p, hsa-miR-188-5p, hsa-miR-3689c, hsa-miR-6780a-3p, hsa-let-7b-5p,
hsa-miR-6769a-5p, hsa-miR-548aq-3p, hsa-miR-15b-5p, hsa-miR-2278, hsa-miR-503-5p, hsa-miR-3689d, hsa-miR-6758-5p, hsa-miR-873-5p, hsa-miR-6875-5p, hsa-miR-4701-5p, hsa-miR-1301-3p, hsa-miR-1827, hsa-miR-4458, hsa-miR-6748-5p, hsa-miR-7977, hsa-miR-3125, hsa-miR-20a-5p, hsa-miR-644a, hsa-miR-148b-3p, hsa-miR-891a-3p, hsa-miR-6815-5p, hsa-miR-363-3p, hsa-miR-192-3p, hsa-miR-6090, hsa-miR-1258,
hsa-miR-4701-3p, hsa-miR-4689, hsa-miR-1249-5p, hsa-miR-3184-5p, hsa-miR-6809-3p, hsa-miR-548s, hsa-miR-1277-5p, hsa-miR-3913-3p, hsa-miR-6766-5p, hsa-miR-6735-5p, hsa-miR-6782-5p, hsa-miR-6507-5p, hsa-miR-761, hsa-miR-25-3p, hsa-miR-149-3p, hsa-miR-129-5p, hsa-miR-596, hsa-miR-874-5p, hsa-miR-5093, hsa-miR-3612, hsa-miR-548x-3p, hsa-miR-4773, hsa-miR-4293, hsa-miR-6083, hsa-miR-1910-3p,
hsa-miR-548am-3p, hsa-miR-130b-5p, hsa-miR-6838-5p, hsa-miR-4528, hsa-miR-214-3p, hsa-miR-6831-3p, hsa-miR-1226-3p, hsa-miR-6756-5p, hsa-miR-9500, hsa-miR-1299, hsa-miR-4711-3p, hsa-miR-4329, hsa-miR-5698, hsa-miR-377-3p, hsa-miR-6758-3p, hsa-miR-23c, hsa-miR-17-5p, hsa-miR-1238-3p, hsa-miR-502-3p, hsa-miR-7162-3p, hsa-miR-4437, hsa-miR-4778-3p, hsa-miR-548e-5p, hsa-miR-6793-5p, hsa-miR-7844-5p,
hsa-miR-93-5p, hsa-miR-8058, hsa-miR-30a-3p, hsa-miR-130a-3p, hsa-miR-6893-3p, hsa-miR-5197-3p, hsa-miR-30c-1-3p, hsa-miR-429, hsa-miR-4708-3p, hsa-miR-6780a-5p, hsa-miR-1178-5p, hsa-miR-548ah-3p, hsa-miR-6809-5p, hsa-miR-16-5p, hsa-miR-4739, hsa-miR-8069, hsa-miR-1915-5p, hsa-miR-646, hsa-miR-651-3p, hsa-miR-449b-3p, hsa-miR-7110-3p, hsa-miR-1178-3p, hsa-miR-4685-5p, hsa-miR-107, hsa-miR-185-5p,
hsa-miR-1296-3p, hsa-miR-4740-5p, hsa-miR-5681a, hsa-miR-6718-5p, hsa-miR-3674, hsa-miR-8485, hsa-miR-324-3p, hsa-miR-650, hsa-miR-4499

microRNA set: synaptic vesicle endocytosis (GO:0048488)
